Relations of Saccharomyces cerevisiae MCM3 in curated interaction databases, through Pathway Commons

MCM3 interacts with ADH1 (BioGRID) [PMID 25172955]; CDC21 (IntAct/BioGRID) [PMID 11694596, 12480933, 16093348, 19661920, 19896182, 19910535 and 14 more]; CDC45 (IntAct/BioGRID) [PMID 15755447, 17018296, 21179020, 21362622, 24692448, 25313033 and 7 more]; CDC6 (IntAct/BioGRID) [PMID 23851460, 28191893]; CDC7 (BioGRID) [PMID 9407029, 10508166, 23549044]; CDH1 (BioGRID) [PMID 22189709]; DBF4 (BioGRID) [PMID 19692334]; DEF1 (BioGRID) [PMID 25172955]; ENO2 (BioGRID) [PMID 25172955]; HAP2 (IntAct) [PMID 21179020]; MCM10 (IntAct/BioGRID) [PMID 9154825, 19064704, 26719337, 28510759]; MCM2 (IntAct/BioGRID) [PMID 8756666, 12200430, 12480933, 16093348, 19896182, 19910535 and 10 more]; MCM5 (IntAct/BioGRID) [PMID 8756666, 9315644, 12060653, 12480933, 16093348, 16429126 and 19 more]; MCM6 (IntAct/BioGRID) [PMID 12480933, 16093348, 19896182, 19910535, 22250202, 23851460 and 7 more]; MCM7 (IntAct/BioGRID) [PMID 9315644, 12200430, 12480933, 16093348, 17895243, 18662997 and 13 more]; MRC1 (IntAct/BioGRID) [PMID 15755447, 19620285, 19913425, 25870112]; ORC1 (IntAct/BioGRID) [PMID 22045335, 23851460]; ORC2 (IntAct/BioGRID) [PMID 23851460, 28191893]; ORC3 (IntAct) [PMID 23851460]; ORC4 (IntAct) [PMID 23851460]; ORC5 (IntAct) [PMID 23851460]; ORC6 (IntAct) [PMID 23851460]; PTK2 (BioGRID) [PMID 16319894]; SSA1 (IntAct) [PMID 19536198]; SSA2 (IntAct/BioGRID) [PMID 19536198, 25172955].
MCM3 interacts with TAF1 (IntAct) [PMID 21179020]; TPK1 (BioGRID) [PMID 16319894].
MCM3 is in a complex with CDC21 (IntAct) [PMID 14681455, 15108800, 15928711]; MCM2 (IntAct) [PMID 14681455, 15108800, 15928711]; MCM5 (IntAct) [PMID 14681455, 15108800, 15928711]; MCM6 (IntAct) [PMID 14681455, 15108800, 15928711]; MCM7 (IntAct) [PMID 14681455, 15108800, 15928711].